Organism: Macaca mulatta
Source: Gene Ontology annotations
Aspect: biological process
Evidence codes: IEA electronic annotation

Genes annotated directly (1):
- USP6NL (USP6 N-terminal like): involved in, IEA

GO term: retrograde transport, plasma membrane to Golgi
The directed movement of substances from the plasma membrane back to the trans-Golgi network, mediated by vesicles.
Identifier: GO:0035526
Parent terms: is a vesicle-mediated transport
